Organism: Homo sapiens
Source: Enrichr library Rummagene signatures
Set type: gene sets mined from supplementary tables of open-access papers
Resource: https://rummagene.com/

Labelled down (1596):
A1CF, A4GALT, AASS, ABAT, ABCC6, ABCD3, ABCG5, ABHD17B, ABL2, ACAD9, ACAT2, ACER1, ACOT12, ACP3, ACP5, ACSS1, ACTC1, ACTG2, ADAM19, ADAMTS10, ADAMTS13, ADAMTS16, ADAMTS3, ADAMTSL1, ADD2,
ADGRG3, ADGRG5, ADGRL1, ADRA1D, AFF1, AHNAK, AIM2, AK5, AKAP12, AKAP13, AKNA, ALDH1A1, ALDH1B1, ALOX5AP, ALPL, ALX3, ALYREF, AMDHD2, AMFR, AMOTL1, ANGPTL2, ANKRD44, ANKRD9, ANLN, ANP32E,
ANXA8, ANXA8L1, AP1M2, AP1S3, APCS, APLN, APOA4, APOBEC3B, APOBEC3D, APOBEC3F, APOBEC3G, APOBEC3H, APOC1, APOF, APOL1, APOL2, AQP3, AQP5, ARHGAP11A, ARHGAP24, ARHGAP27, ARHGAP28, ARHGAP35, ARHGDIA, ARHGDIB,
ARHGDIG, ARHGEF15, ARHGEF39, ARHGEF4, ARID1B, ARID5A, ARID5B, ARL3, ARL4C, ARL4D, ARMH4, ARRB1, ART1, ART3, ARVCF, ASB2, ASF1B, ASPM, ASRGL1, ATAD5, ATCAY, ATF3, ATG4D, ATN1, ATOH8,
ATOX1, ATP2B3, ATP5ME, ATP6V0D2, ATP6V1C2, AUNIP, AURKA, AURKB, B3GAT2, B3GLCT, B3GNT6, B3GNT8, B4GALT6, BAALC, BACH2, BAIAP2, BAIAP2L2, BARD1, BARHL1, BATF, BATF3, BBS5, BCAR1, BCL2L12, BCL2L14,
BCL3, BCO1, BEND3, BFSP2, BGLAP, BID, BIRC5, BIRC7, BLM, BMF, BNC2, BOP1, BORCS8-MEF2B, BRAT1, BRCA1, BRD1, BRF1, BRI3BP, BRSK1, BUB1, BUB1B, C1QL1, C1S, C2, C2CD2,
CA1, CA2, CA8, CABIN1, CABLES1, CABP4, CAMK1G, CAPG, CAPN15, CAPN3, CAPN6, CARD11, CASP1, CASP7, CASS4, CBR3, CBX1, CCDC8, CCDC88C, CCIN, CCKAR, CCL15, CCL17, CCL21, CCL23,
CCN5, CCNA2, CCNB1, CCNB2, CCNF, CCNQ, CD36, CD3E, CD52, CD59, CD8B, CD8B2, CDC20, CDC25A, CDC25B, CDC25C, CDC42, CDC6, CDC7, CDCA2, CDCA3, CDCA4, CDCA5, CDCA7L, CDCA8,
CDH24, CDK2, CDK5R1, CDK5R2, CDKN2C, CDKN3, CDSN, CDT1, CDX1, CEACAM1, CEACAM21, CEACAM3, CEACAM4, CEACAM5, CEACAM6, CEACAM7, CELA2A, CELA2B, CEMIP, CENPA, CENPE, CENPF, CENPI, CENPK, CENPM,
CENPN, CENPW, CEP128, CEP55, CEP68, CERK, CFLAR, CGAS, CGB1, CGB2, CGB3, CGB5, CGB7, CGB8, CHAF1A, CHAF1B, CHCHD6, CHD7, CHEK1, CHEK2, CHRM1, CHRNB1, CHRNB3, CHST4, CHST9,
CHTF18, CIAO1, CIDEB, CIT, CITED1, CITED4, CKAP2, CKB, CKS1B, CKS2, CLCN5, CLCNKA, CLCNKB, CLPB, CLTRN, CMAS, CNOT6, CNPY2, CNTLN, CNTN2, CNTROB, COL5A2, COL8A1, COMTD1, COPRS,
CORO1C, CORT, CPAP, CPEB2, CPLX1, CRHBP, CRLF1, CRTC1, CSDC2, CSE1L, CSF3R, CSH1, CSH2, CSHL1, CSNK1G2, CSTB, CTBP1, CTF1, CTNNB1, CTNND2, CTSL, CTSS, CTSV, CTTNBP2, CUX2,
CXCL1, CXCL2, CXCL3, CXCR5, CYGB, CYP2A13, CYP2A6, CYP2A7, CYP2B6, CYP2D6, CYP2D7, CYP2F1, CYP2F2P, DAAM2, DAB2IP, DACT1, DAND5, DBI, DCK, DCLK1, DCST1, DCT, DDX19A, DDX39A, DDX46,
DDX54, DEFA5, DEFB106A, DEFB106B, DEFB123, DENND2A, DENND2B, DEPDC1, DEPDC1B, DERA, DHFR, DHFR2, DIAPH1, DIDO1, DIP2A, DIRAS1, DLGAP1, DLGAP4, DLGAP5, DLL3, DMRT2, DNAH11, DNAJA4, DNAJC27, DNASE2B,
DNMT3A, DNMT3B, DOCK2, DOCK3, DPP9, DPYSL3, DPYSL5, DSCC1, DTNA, DTX3L, DTYMK, DUSP10, DUSP16, DUSP3, DYNC1I1, DYNC2I2, DYRK2, E2F1, E2F2, E2F8, EBP, ECE2, ECT2, EEF2K, EFHD1,
EFNA3, EGLN3, EHMT2, EIF4E2, ELAC2, ELANE, ELF4, ELL3, ELMO1, EME1, EMID1, EMILIN3, EMP1, ENAH, ENPP1, ENPP6, ENTPD2, ENTPD6, EPAS1, EPB41L4B, EPHA5, EPS8L3, ERBB3, ERG, ERN1,
ESCO2, ESPL1, ESR1, ESRRG, ETNPPL, ETS1, ETS2, EVI5L, EVL, EXO1, EXOC3L2, EXOSC2, EXOSC7, EXOSC9, EYA3, F13A1, FABP5, FABP5P3, FAM107A, FAM110D, FAM131C, FAM151A, FAM162A, FAM167B, FAM180A,
FAM234B, FAM43A, FAM53B, FANCA, FANCC, FANCD2, FANCG, FAP, FARSB, FASTKD2, FBLN5, FBN1, FBXL19, FBXL7, FBXO2, FBXO31, FBXO5, FCER1G, FCHSD1, FCRL3, FCRL5, FEM1B, FEN1, FFAR2, FGD3,
FGD6, FGF16, FGF5, FKBP4, FKBP5, FLCN, FLVCR1, FOLR2, FOLR3, FOS, FOSL2, FOXE3, FOXM1, FOXP4, FRMD4A, FSIP1, FSTL1, FXYD2, FXYD3, FXYD4, FZD5, G6PC2, GAB2, GAB4, GAD1,
GAL3ST2, GALNT3, GAREM1, GAS1, GAS2L1, GAS2L3, GCGR, GCM1, GCN1, GDPD5, GEMIN4, GGT1, GGT2P, GGT3P, GGTLC1, GGTLC2, GGTLC3, GH1, GH2, GHR, GHRH, GINS2, GINS4, GIP, GJC1,
GLA, GLB1, GLDC, GLI3, GLP2R, GLYR1, GM2A, GMIP, GMNN, GMPR, GMPS, GNA15, GNAO1, GNAZ, GNB1L, GNB5, GNG4, GNG7, GNMT, GP1BA, GPBAR1, GPER1, GPHB5, GPI, GPR12,
GPR135, GPR137B, GPR146, GPR161, GPR17, GPR18, GPR3, GPR55, GPRC5B, GPSM2, GPX5, GRB14, GREB1, GRIA3, GRIK5, GRK3, GSR, GSTA1, GSTA2, GSTA3, GSTA5, GSTM1, GSTM5, GSTO1, GTF3C2,
GTF3C4, GTPBP1, GTSE1, GUCY1A2, H2AC20, H2AC21, H2AC4, H2AC8, H2AX, H2AZ1, H2AZ2, H3C13, H3C14, H3C15, H3C2, H4C1, H4C11, H4C12, H4C13, H4C14, H4C15, H4C16, H4C2, H4C3, H4C4,
H4C5, H4C6, H4C8, H4C9, HAAO, HACD1, HADH, HAS2, HASPIN, HAUS8, HBA1, HBA2, HCFC1R1, HCN1, HDAC4, HEG1, HELLS, HEPH, HEY2, HFE, HHIPL1, HIC2, HID1, HIF3A, HIPK2,
HIRIP3, HIVEP2, HLA-DOA, HLA-DOB, HLA-DQA1, HLA-DQA2, HLTF, HMGA2, HMGB1, HMGB2, HMGN5, HMMR, HNRNPD, HNRNPDL, HNRNPL, HNRNPR, HNRNPU, HOXC5, HOXC9, HPGD, HPS4, HS3ST3A1, HS3ST4, HSD17B1, HSD17B3,
HSP90AA1, HSP90AA4P, HSPA12A, HSPA14, HSPA2, HTR1B, HYAL1, ID2, ID4, IER5, IFI30, IFIT1, IFIT1B, IFITM1, IFITM3, IFT81, IGFBPL1, IGSF10, IL10RA, IL12RB1, IL16, IL17A, IL1R1, IL1R2, IL22RA1,
IL27RA, IL5RA, IL6R, IL9R, ILRUN, IMPA2, IMPDH1, INCENP, INF2, INHBC, INPP5A, INS, INSIG1, IPPK, IQGAP3, IRAG1, IRF4, IRX3, ITGA2B, ITGA9, ITGB1BP1, ITGB1BP2, ITGB2, ITLN1, ITLN2,
ITPK1, IVNS1ABP, JADE1, JADE2, JARID2, JAZF1, JPH2, JPT1, KATNAL1, KBTBD2, KCNAB1, KCNC4, KCNE2, KCNE5, KCNG3, KCNH2, KCNH4, KCNH6, KCNIP3, KCNIP4, KCNJ1, KCNJ13, KCNK16, KCNK6, KCNMB1,
KCNMB4, KCNN2, KCNQ5, KDR, KHSRP, KIAA0232, KIAA0513, KIAA0930, KIAA1143, KIAA1755, KIF11, KIF13A, KIF14, KIF15, KIF18A, KIF1A, KIF20A, KIF22, KIF23, KIF24, KIF2C, KIF4A, KIF4B, KIF5A, KIFC1,
KIR2DL1, KIR2DL2, KIR2DL3, KIR2DL4, KIR2DL5A, KIR2DL5B, KIR2DP1, KIR2DS1, KIR2DS2, KIR2DS3, KIR2DS4, KIR2DS5, KIR3DL1, KIR3DL2, KIR3DL3, KIR3DP1, KIR3DS1, KIRREL2, KLF6, KLHL13, KLHL14, KLHL25, KLHL4, KLHL6, KLK1,
KLK14, KLK15, KLRC1, KLRC4, KMT2A, KNG1, KNL1, KNTC1, KPNA2, KREMEN2, KRT12, KRT27, KRTAP12-2, KRTAP12-3, KRTAP2-1, KRTAP2-2, KRTAP2-3, KRTAP2-4, KSR2, L1CAM, LAMA1, LAMP3, LAX1, LBH, LCOR,
LCORL, LDHA, LGALS4, LGI3, LGR4, LGR6, LHB, LIG1, LIMS2, LMNB1, LNX2, LOXL2, LPL, LPO, LRFN1, LRP2, LRR1, LRRC41, LRRFIP1, LSM14B, LSM3, LTB4R2, LUM, LXN, LY96,
LYPD1, LZTS1, MAD2L1, MAF, MAFB, MAGEC2, MAMDC2, MAN1C1, MAOB, MAP2K6, MAP3K3, MAP3K6, MAP4K1, MAP4K2, MAP7D1, MAPKBP1, MARCKS, MASP2, MASTL, MBD1, MBNL1, MBP, MC1R, MC3R, MCC,
MCM10, MCM2, MCM3, MCM4, MCM5, MCM7, MCM8, MCMBP, MDC1, MDGA1, MECOM, MECP2, MEF2B, MELK, METTL9, MFHAS1, MFNG, MGAT5B, MGP, MGST3, MICA, MICB, MICOS10-NBL1, MIGA2, MINDY1,
MIS18A, MITF, MKI67, MLANA, MLIP, MLLT6, MLPH, MLXIP, MME, MMP19, MMP21, MMP24, MMP8, MMRN2, MMS22L, MND1, MNX1, MOB3B, MOBP, MPHOSPH6, MPIG6B, MPPE1, MPPED2, MREG, MRGBP,
MRPL35, MRPL44, MRPS34, MS4A3, MS4A5, MST1R, MTBP, MTCH2, MTFP1, MTFR2, MTHFD1, MTSS1, MVB12B, MVK, MYADM, MYB, MYBL2, MYH10, MYH7B, MYL2, MYL3, MYO10, MYO15B, MYO16, MYO19,
MYO1B, MYO1D, MYO5A, MYO5C, MYOG, NACC1, NANOS1, NAPSA, NASP, NAV1, NAV2, NAV3, NBL1, NCAPD3, NCAPG2, NCAPH, NCR3, NCS1, NDC80, NDST1, NDUFB6, NECTIN1, NEDD4L, NEK2, NET1,
NEU2, NFATC1, NFKBIA, NHSL3, NIN, NINJ2, NLRP5, NMT2, NOCT, NOTCH2, NPAS2, NPAS4, NPRL3, NPTX1, NR2F1, NR5A1, NR5A2, NRCAM, NRGN, NRIP3, NRM, NRP2, NSD2, NT5DC3, NTN3,
NTRK2, NUCKS1, NUDT1, NUDT8, NUF2, NUP205, NUP210, NUP50, NUP58, NUP62, NUP93, NUSAP1, NXPH4, OIP5, OLIG1, OPN1LW, OPN1MW, OPN1MW2, OPN1MW3, OPRK1, OR10C1, OR1A1, OR1A2, OR1D2, OR1D4,
OR1D5, OR1S1, OR1S2, OR2H2, OR4D2, OR4K1, OR4X2, OR51D1, OR51E2, OR52A5, ORC1, ORC6, ORMDL3, OSR2, OXR1, OXTR, P2RX5, P2RY4, P3H2, P3H3, PABPC1, PABPC3, PACSIN1, PADI4, PAICS,
PARD6G, PARP2, PASK, PAX3, PAX4, PAX9, PAXIP1, PBK, PBX4, PCDH20, PCDH7, PCDHB5, PCDHB7, PCDHGA12, PCF11, PCGF3, PCLAF, PCLO, PCSK6, PDE4B, PDE4C, PDE4D, PDE4DIP, PDHA1, PEMT,
PER3, PERM1, PFKFB2, PGAM1, PGAM4, PGLYRP3, PGLYRP4, PGM5, PHACTR1, PHF19, PHTF2, PI15, PIERCE2, PIEZO2, PIGQ, PIK3CD, PIMREG, PIR, PITPNM2, PITX3, PKMYT1, PKN3, PKNOX2, PLA1A, PLA2G2A,
PLA2G4C, PLA2G4F, PLB1, PLCB2, PLCL2, PLCXD2, PLEKHA4, PLEKHA8, PLEKHA8P1, PLEKHF2, PLEKHM1, PLEKHO1, PLEKHS1, PLG, PLIN4, PLK1, PLK4, PLPP4, PLXNA1, PLXNA2, PLXNC1, PMEL, PML, PNKD, PNPLA5,
POC1A, PODXL2, POLA2, POLD1, POLD2, POLE, POLE2, POLE3, POLQ, POLR2H, POLR3G, POP7, POU5F1, POU5F1B, PPARGC1A, PPARGC1B, PPEF1, PPM1H, PPP1R14C, PPP1R1A, PPP3R2, PRAM1, PRC1, PRDM7, PRDM9,
PREX1, PRICKLE1, PRIM1, PRIM2, PRKACA, PRMT7, PROP1, PROS1, PRRC2C, PRSS21, PRUNE2, PSCA, PSD, PSD3, PSG1, PSG3, PSG4, PSG6, PSG7, PSG8, PSG9, PSIP1, PSMC2, PSMD1, PSMD3,
PSORS1C2, PSPN, PSRC1, PTAFR, PTBP1, PTCH2, PTGDR, PTGER2, PTGFRN, PTMA, PTPN23, PTPN3, PTPN7, PTPRF, PTTG1, PTTG2, PTTG3P, PYCARD, QDPR, RAB11FIP4, RAB27A, RAB27B, RAB40C, RAB5C, RACGAP1,
RAD18, RAD23A, RAD51, RAD51AP1, RAD51B, RAD54L, RAI1, RANBP1, RANBP3, RANGAP1, RAP2B, RAPGEF1, RASAL2, RASEF, RASGEF1A, RASGEF1C, RASGRP1, RASGRP4, RASSF2, RASSF3, RBBP5, RBL1, RBM25, RCOR1, RDH16,
RECQL4, RELT, RERE, RFC2, RFC3, RFC5, RGS1, RGS12, RGS2, RGS4, RHCE, RHD, RHEBL1, RHOBTB1, RIC1, RIMS4, RIPOR2, RLBP1, RNASE1, RNASEH2A, RNF122, RNF144A, RNF182, RNF213, ROBO2,
ROR1, ROR2, RORC, RPA3, RPP25, RPS6KA5, RRM1, RRM2, RRP1B, RSPH14, RSPH6A, RSRC1, RTEL1, RTKN2, RTN4IP1, RTN4RL1, RTN4RL2, RTTN, RUMY1, RUMY2, RUMY3, RUMY4, RUNX1, RUNX2, S100A7,
S100A7A, S100A7P3, SAC3D1, SACK1A, SACK1D, SAE1, SAFB2, SAPCD2, SCD, SCLY, SCML4, SCN5A, SCUBE2, SDC1, SDR16C5, SEC14L1, SEC16B, SEC62, SECTM1, SEMA3G, SEMA4A, SEMA6A, SERGEF, SERPINB3, SERPINB4,
SESTD1, SETBP1, SETD7, SETDB2, SETX, SFTA2, SGO1, SGO2, SH3BP4, SH3BP5, SH3GL3, SH3PXD2A, SH3PXD2B, SHCBP1, SHISA2, SIGLEC14, SIGLEC15, SIGLEC5, SIM1, SIN3B, SIPA1L3, SIRPA, SIRPB1, SIRPG, SKA1,
SKA2, SKA3, SKP2, SLA, SLAMF7, SLAMF9, SLC11A1, SLC11A2, SLC12A3, SLC16A10, SLC16A8, SLC18B1, SLC19A1, SLC19A3, SLC1A3, SLC1A7, SLC25A10, SLC25A24, SLC25A25, SLC27A3, SLC29A1, SLC29A3, SLC29A4, SLC2A5, SLC30A2,
SLC30A3, SLC37A2, SLC37A4, SLC38A3, SLC39A11, SLC39A12, SLC39A2, SLC39A4, SLC39A5, SLC4A1, SLC4A4, SLC5A12, SLC6A5, SLC6A7, SLC7A8, SLURP1, SMARCA2, SMC1A, SMC4, SMCR8, SMPD3, SMPX, SMS, SNAI2, SNAP25,
SNAPC4, SNCA, SNRNP25, SNRPA, SNRPD1, SNRPF, SNRPG, SNRPGP15, SNX18, SNX8, SNX9, SOAT1, SOCS3, SOX2, SOX4, SOX8, SPAG5, SPARC, SPATA1, SPATA18, SPATS1, SPC24, SPC25, SPECC1, SPHK1,
SPINK1, SPOCD1, SPOCK1, SPON2, SPRR3, SQOR, SREBF1, SRMS, SRRM1, SRRM2, SRRT, SRSF1, SRSF3, SRSF6, SRSF7, SSH1, SSH2, SSPN, SSTR3, SSX1, SSX2, SSX2B, SSX3, SSX4, SSX4B,
SSX5, SSX6P, SSX7, SSX8P, SSX9P, ST3GAL4, ST8SIA2, STARD8, STEAP1, STEAP1B, STK17B, STMN1, STRA6, STRIP2, SUFU, SUGT1, SULT1C2, SUMO2, SUSD3, SUV39H1, SYAP1, SYNC, SYNCRIP, SYNE2, SYNGR3,
SYNJ1, SYT15, SYT15B, SYTL5, TAAR8, TACC1, TACC3, TAGLN2, TARBP2, TAS2R19, TAS2R20, TAS2R30, TAS2R31, TAS2R33, TAS2R36, TAS2R4, TAS2R43, TAS2R45, TAS2R46, TAS2R50, TBC1D7, TBCD, TBCE, TBX10, TBX2,
TCEA3, TCF19, TCF3, TCOF1, TEDC1, TEDDM1, TENT5C, TERT, TF, TFCP2, TFEB, TFF3, TGM2, TGM7, TGOLN2, THOP1, THRB, TIA1, TIMELESS, TIMM13, TIMM50, TIMP2, TINAGL1, TK1, TKTL1,
TLE1, TLNRD1, TMC8, TMEM185A, TMEM237, TMEM252, TMEM266, TMEM51, TMPO, TMPRSS2, TMPRSS9, TMTC1, TNC, TNFRSF14, TNFRSF8, TNNT3, TNR, TNRC6B, TOMM20L, TOMM40L, TONSL, TOP2A, TP73, TPD52L1, TPI1,
TPX2, TRA, TRA2B, TRAC, TRAF7, TRDMT1, TREX1, TRIM24, TRIM34, TRIM63, TRIO, TRIP13, TROAP, TRPC4, TRPM3, TRPM5, TRPV2, TRPV5, TSGA10IP, TSPAN10, TTBK2, TTC7A, TTF2, TTK, TTLL3,
TTPA, TTYH2, TUBA1A, TUBA1B, TUBA1C, TUBA4A, TUBA8, TUBB, TUBB3, TUBB6, TUT1, TYMS, TYR, TYRP1, UAP1L1, UBE2C, UBE2L3, UBE2L5, UBE2S, UBE2T, UBE3C, UBOX5, UBR7, UCK1, UCN2,
UCN3, UCP2, UCP3, UGT2B10, UGT2B11, UGT2B15, UGT2B17, UGT2B28, UGT2B4, UGT2B7, UHRF1, UNC93A, UNK, UPK2, UPP1, UQCRFS1, UQCRFS1P1, USP39, USP54, UTS2R, VAC14, VAV3, VCAN, VDR, VRK1,
VSNL1, VWA5A, WBP2, WDHD1, WDR62, WDR91, WEE1, WFDC1, WHRN, WNK1, XIRP1, XPO6, XRCC2, XRCC3, XYLT1, YTHDC1, ZAN, ZAP70, ZAR1, ZBTB24, ZBTB7A, ZBTB7B, ZC3H13, ZCCHC14, ZDHHC21,
ZFAT, ZFP36L2, ZIC5, ZNF106, ZNF107, ZNF208, ZNF286A, ZNF286B, ZNF467, ZNF486, ZNF506, ZNF541, ZNF679, ZNF722, ZNF729, ZNF735, ZNF880, ZNF91, ZNF99, ZWINT, ZYG11B

Set: PMC6064624-13046 2018 842 MOESM3 ESM.xls-TM 24H Vs 0H 2 Fold Down genes-Unnamed 9
Study: PMC6064624
